Factor: fkh (fork head)
Organism: Drosophila melanogaster
Source: GTRD 18.06
Method: at least one ChIP-seq meta-cluster of the factor in the promoter, -1000 to +100 bp from the transcription start site

Bound genes (2922):
14-3-3epsilon, 14-3-3zeta, a, aay, ab, Abd-B, Abl, Abp1, Ac13E, Ac76E, Ac78C, Acbp1, Ace, Acer, Ack, ACOX1, Acsf2, Acsl, Act5C, Actn, Ada, Ada2b, Ada3, AdamTS-B, Adat1,
Adck5, Adgf-A2, Adk2, Adk3, Adsl, Adss, Ae2, ago, AGO1, Agpat3, AIMP1, Ak3, Akt, al, alc, Alg13, Alg2, Alg3, Alh, alien, Alp1, alpha-Catr, alpha-Est10, alpha-Man-IIb, alpha-Spec,
alphaTub84B, Ama, amon, AMPdeam, Amph, Amun, Ankle2, anne, Anp, AnxB11, AnxB9, aop, ap, Apc, aPKC, Apoltp, app, Aprt, Aps, apt, ara, ArfGAP1, ArfGAP3, Arglu1, arm,
armi, Arms, Arp1, arr, Art3, Asap, Asator, asf1, ash2, Asph, ASPP, asRNA:bsAS, asRNA:CR42254, asRNA:CR42871, asRNA:CR43466, asRNA:CR43470, asRNA:CR43481, asRNA:CR43629, asRNA:CR43723, asRNA:CR43809, asRNA:CR43820, asRNA:CR43833, asRNA:CR43916, asRNA:CR43957, asRNA:CR43964,
asRNA:CR44053, asRNA:CR44095, asRNA:CR44169, asRNA:CR44367, asRNA:CR44368, asRNA:CR44375, asRNA:CR44512, asRNA:CR44962, asRNA:CR44982, asRNA:CR44989, asRNA:CR44996, asRNA:CR45135, asRNA:CR45136, asRNA:CR45143, asRNA:CR45281, asRNA:CR45467, asRNA:CR45481, asRNA:CR45518, asRNA:CR45623, asRNA:CR45714, asRNA:CR45874, asRNA:CR45891, asRNA:CR45909, asRNA:CR45928, asRNA:CR46005,
asRNA:CR46048, asRNA:CR46058, asRNA:CR46093, ast, Atet, Atf3, Atg1, Atg18a, Atg5, Atg8a, Atg9, atl, atos, ATPCL, ATPsynbeta, ATPsynC, ATPsynF, Atx2, Atxn7, aus, awd, Axn, Axs, B4, B52,
bab2, babos, Bacc, baf, Baldspot, ball, bam, bark, baz, bbg, bbx, BCAS2, bdg, Bdp1, be, BEAF-32, beag, beat-Ia, beat-IIIc, ben, Best1, Best2, beta-Man, betaTub56D, Bhmt,
bi, bib, bic, Bicra, Bin1, bin3, Blimp-1, Bmcp, bmm, BNIP3, bnl, bocks, BOD1, boi, bol, Boot, BORCS6, BORCS7, bou, bowl, Br140, brat, Brca2, Brd, Brd7-9,
Brf, brk, Brms1, bru2, Bruce, bs, bsf, bsk, BTBD9, BthD, Btk, Btnd, btsz, Bulli, bun, bves, Bx, by, bys, c12.1, c12.2, C3G, Ca-Ma2d, cact, Cad74A,
Cad87A, Cad99C, CadN, CalpA, CalpB, Calr, Cam, CaMKI, cana, CAP, Cap-G, Caper, caps, capu, caup, cav, caz, CBP, Cbs, cbt, Ccdc114, Ccdc85, CCKLR-17D3, CCT4, CCT5,
Ccz1, Cdc14, Cdc37, Cdc6, Cdc7, CdGAPr, Cdk12, Cdk4, cdm, ced-6, CenB1A, CenG1A, Cerk, cert, cerv, Cftr, cg, CG10000, CG10005, CG10053, CG10098, CG10126, CG10147, CG10165, CG10171,
CG10195, CG10283, CG10332, CG10337, CG10431, CG10433, CG10435, CG10444, CG10462, CG10466, CG10479, CG10512, CG10559, CG10600, CG10731, CG10734, CG10737, CG1074, CG10809, CG10864, CG10898, CG10931, CG10936, CG10939, CG10958,
CG10959, CG11030, CG11034, CG11050, CG11069, CG11076, CG11089, CG11134, CG11158, CG11180, CG11309, CG11353, CG11357, CG11362, CG11367, CG11396, CG11413, CG11426, CG11436, CG11438, CG11444, CG11456, CG1146, CG11498, CG11523,
CG11537, CG11594, CG11597, CG11655, CG11686, CG11700, CG11737, CG11788, CG11790, CG11791, CG11808, CG11825, CG11885, CG11892, CG11920, CG11961, CG12010, CG12016, CG12025, CG12075, CG12091, CG12112, CG12121, CG12177, CG12194,
CG12206, CG12236, CG12237, CG12259, CG1227, CG1236, CG12402, CG1246, CG12643, CG12708, CG1273, CG12730, CG12744, CG12746, CG12766, CG12769, CG12814, CG12818, CG12848, CG12869, CG12877, CG12895, CG12910, CG12929, CG12935,
CG12974, CG12991, CG13004, CG13077, CG13084, CG13088, CG13123, CG13185, CG13192, CG13217, CG13228, CG13300, CG13326, CG13339, CG13377, CG13430, CG13501, CG13506, CG13510, CG13511, CG13516, CG13531, CG1354, CG13551, CG13560,
CG13609, CG13631, CG13667, CG13689, CG13690, CG13692, CG13698, CG13775, CG13784, CG13875, CG13876, CG13893, CG13894, CG13895, CG13917, CG13947, CG13955, CG13996, CG14100, CG14147, CG14182, CG14207, CG14223, CG14252, CG14304,
CG14408, CG14411, CG14434, CG14440, CG14441, CG14450, CG14478, CG14480, CG14502, CG14535, CG14543, CG14545, CG14671, CG14711, CG14762, CG14805, CG14817, CG14853, CG14937, CG14947, CG14965, CG14968, CG14971, CG14995, CG15093,
CG15099, CG15120, CG15141, CG15365, CG15386, CG15432, CG15435, CG15536, CG15561, CG15601, CG15628, CG15653, CG15717, CG15747, CG15771, CG15814, CG15822, CG15877, CG1602, CG1607, CG1622, CG1628, CG1632, CG1640, CG1662,
CG16717, CG16721, CG16727, CG1674, CG16762, CG1677, CG16787, CG16865, CG16888, CG16903, CG17027, CG17065, CG17110, CG17124, CG17230, CG17327, CG17328, CG17493, CG17544, CG17574, CG17597, CG17625, CG1764, CG17646, CG17648,
CG17652, CG17712, CG17724, CG17734, CG17754, CG17786, CG17806, CG17807, CG17839, CG1785, CG17928, CG17985, CG1806, CG1812, CG18128, CG1824, CG18265, CG18428, CG18528, CG18549, CG18596, CG18599, CG18659, CG18661, CG18766,
CG18809, CG1888, CG1907, CG1910, CG1943, CG2004, CG2006, CG2017, CG2059, CG2100, CG2116, CG2145, CG2162, CG2187, CG2211, CG2258, CG2310, CG2321, CG2608, CG2611, CG2663, CG2701, CG2865, CG2887, CG2921,
CG2924, CG2991, CG2993, CG30015, CG30089, CG3009, CG30096, CG30105, CG30122, CG30159, CG30283, CG30289, CG3036, CG30394, CG30411, CG30414, CG30466, CG30491, CG3097, CG31038, CG3104, CG31064, CG31098, CG31121, CG31141,
CG31211, CG31223, CG31381, CG31388, CG31441, CG31493, CG31510, CG31522, CG31626, CG3163, CG31637, CG31688, CG31710, CG31717, CG31729, CG31793, CG31808, CG31809, CG31886, CG31922, CG3198, CG31999, CG32017, CG32053, CG32066,
CG32100, CG32115, CG32182, CG32191, CG32221, CG32243, CG3226, CG32262, CG32264, CG32269, CG32270, CG32369, CG32407, CG32447, CG32452, CG32483, CG32486, CG32547, CG32554, CG32564, CG32573, CG32576, CG32625, CG32638, CG32767,
CG32772, CG32813, CG32982, CG33062, CG3309, CG33107, CG33111, CG33116, CG33155, CG33169, CG33170, CG33177, CG33298, CG33453, CG33474, CG3358, CG33635, CG33689, CG33725, CG3376, CG3386, CG33932, CG33981, CG34007, CG3408,
CG34133, CG34149, CG34164, CG34174, CG34224, CG34228, CG34244, CG34276, CG34288, CG34290, CG34299, CG3430, CG34308, CG34310, CG34347, CG34348, CG34355, CG3437, CG34376, CG34398, CG34417, CG34457, CG3520, CG3527, CG3548,
CG3552, CG3594, CG3632, CG3638, CG3655, CG3698, CG3719, CG3764, CG3776, CG3777, CG3788, CG3803, CG3808, CG3829, CG3847, CG3862, CG3894, CG3909, CG3961, CG4022, CG4041, CG4069, CG42238, CG42239, CG42240,
CG42258, CG42271, CG4230, CG42327, CG42342, CG42353, CG42362, CG42363, CG42371, CG4238, CG42458, CG42488, CG42495, CG42507, CG42512, CG42542, CG42553, CG42565, CG42571, CG42613, CG42637, CG42663, CG42671, CG42673, CG42741,
CG42747, CG42748, CG42788, CG42806, CG42815, CG4282, CG4294, CG43051, CG43116, CG43121, CG43163, CG43288, CG43293, CG43295, CG43324, CG43325, CG43326, CG43658, CG43693, CG43707, CG43736, CG43739, CG43759, CG43867, CG43954,
CG43980, CG44174, CG44194, CG4424, CG44286, CG4455, CG4467, CG44774, CG44838, CG45069, CG45075, CG45087, CG45092, CG45218, CG45263, CG4592, CG4598, CG4612, CG4615, CG4619, CG4622, CG46307, CG46309, CG46311, CG46321,
CG46339, CG4645, CG4678, CG4702, CG4733, CG4751, CG4781, CG4820, CG4853, CG4854, CG4927, CG5003, CG5004, CG5021, CG5112, CG5116, CG5149, CG5180, CG5196, CG5214, CG5235, CG5273, CG5276, CG5335, CG5339,
CG5346, CG5355, CG5359, CG5439, CG5445, CG5455, CG5493, CG5510, CG5535, CG5541, CG5653, CG5697, CG5715, CG5727, CG5776, CG5805, CG5853, CG5885, CG5886, CG5946, CG5953, CG5986, CG6013, CG6026, CG6040,
CG6044, CG6051, CG6094, CG6153, CG6178, CG6254, CG6324, CG6345, CG6398, CG6415, CG6424, CG6426, CG6428, CG6470, CG6550, CG6565, CG6574, CG6583, CG6592, CG6602, CG6656, CG6664, CG6685, CG6693, CG6712,
CG6726, CG6763, CG6785, CG6791, CG6833, CG6937, CG6959, CG6966, CG6983, CG7006, CG7011, CG7029, CG7049, CG7099, CG7102, CG7130, CG7139, CG7156, CG7183, CG7227, CG7255, CG7326, CG7328, CG7369, CG7386,
CG7407, CG7420, CG7430, CG7460, CG7492, CG7506, CG7518, CG7523, CG7536, CG7544, CG7565, CG7600, CG7632, CG7639, CG7656, CG7685, CG7694, CG7728, CG7744, CG7745, CG7747, CG7768, CG7785, CG7806, CG7810,
CG7824, CG7860, CG7872, CG7879, CG7881, CG7884, CG7906, CG7943, CG7988, CG8003, CG8010, CG8032, CG8034, CG8051, CG8066, CG8089, CG8093, CG8132, CG8152, CG8159, CG8176, CG8202, CG8243, CG8281, CG8312,
CG8320, CG8360, CG8372, CG8414, CG8468, CG8490, CG8520, CG8620, CG8642, CG8679, CG8745, CG8768, CG8788, CG8814, CG8833, CG8834, CG8908, CG8950, CG9044, CG9114, CG9171, CG9205, CG9213, CG9281, CG9328,
CG9331, CG9346, CG9380, CG9406, CG9515, CG9577, CG9727, CG9743, CG9752, CG9784, CG9801, CG9815, CG9837, CG9849, CG9896, CG9921, CG9945, CG9986, chas, chb, Chchd2, Chd3, CheA56a, CheB38c, cher,
chic, chk, CHMP2B, chn, Chpf, Chro, Chs2, Cht8, ci, cib, cic, cindr, Cip4, Cirl, CkIalpha, CkIIbeta, ckn, Clbn, ClC-c, Clic, CLIP-190, Cln7, ClpX, clu, cmet,
Cmpk, CNBP, cnc, cno, comm, comm2, Con, conu, conv, Coop, cora, corn, Cortactin, corto, COX6AL, COX6B, COX7AL2, COX7C, COX8, cpa, Cph, cpo, Cpr, Cpr49Aa, Cpsf6,
CPT2, CR15345, CR31032, CR33222, CR33319, CR43158, CR45315, CR45716, crb, CrebA, CrebB, CREG, crim, crm, crok, crol, CROT, crp, crq, CSN3, CSN7, Csp, ct, CtBP, Ctl2,
ctp, ctrip, CtsL1, cue, cuff, Cul5, cutlet, cv, cv-2, cv-c, cwo, CycB, CycB3, CycE, CycG, Cyfip, CYLD, Cyp1, Cyp305a1, Cyp317a1, cyp33, Cyp40, Cyp9c1, Cypl, cyr,
Cyt-b5-r, Cyt-c1, D19A, D19B, D2hgdh, DAAM, Dab, dac, daed, dally, dap, Daxx, Dbp80, dbr, DCP1, DCTN1-p150, DCTN4-p62, DCTN5-p25, Ddr, Dek, Delta, Df31, Dfd, Dgp-1, dgt1,
dgt5, Dhc64C, Dhdds, Dhpr, dia, Diap1, Dic1, Diedel, dikar, Dip-C, DIP2, disco-r, dl, dlg1, Dlip2, Dll, dlp, dlt, dmt, Dmtn, DnaJ-1, DnaJ-H, DNAlig1, dnc, dnr1,
Doa, Doc2, dock, Dok, dom, DopEcR, Dora, dos, Dp, Dp1, DPCoAC, Dph1, Dph4, Dpm2, Dpm3, dpn, dpp, dpr2, dpy, Dr, Drat, dre4, Dref, Drep2, Drice,
Drip, drl, drn, Droj2, Dronc, drongo, drosha, Drp1, Drsl6, ds, Dscam1, dsd, Dsp1, dsx, dsx-c73A, Dtg, Dtwd2, DUBAI, Duox, dup, dve, dx, Dyb, Dyrk2, Dys,
Dysb, dysf, E(bx), E(Pc), E(spl)m2-BFM, E(spl)m3-HLH, E(spl)m4-BFM, E(spl)m7-HLH, E(spl)m8-HLH, E(spl)mbeta-HLH, E(spl)mdelta-HLH, E(spl)mgamma-HLH, E2f1, Eaf, east, Eb1, ec, Echs1, EcR, ed, edl, EDTP, eEF1alpha1, eEF1beta, eEF1gamma,
eEF2, eEF5, eff, Efr, Egfr, Egfrap, egg, egh, egl, Eglp1, egr, eIF1, eIF2Balpha, eIF2Bbeta, eIF2Bdelta, eIF2beta, eIF3a, eIF3d1, eIF3f1, eIF3h, eIF3k, eIF4E1, eIF4EHP, eIF4G2, eIF5B,
eIF6, Eip63E, Eip78C, elav, elB, Elba2, elm, EloA, Elp6, ema, emb, emc, EMC5, emp, ems, ena, EndoGI, ENGase, Eo, Epac, eRF1, ERp44, ERp60, ERR, esn,
Esyt2, Ets21C, Ets96B, Ets97D, eve, ewg, ex, exex, Exn, exu, ey, eya, eyg, fab1, FAM21, Fancl, fand, Fas1, Fas2, Fas3, Fatp3, fax, FBgn0001981, FBgn0003328, FBgn0003888,
FBgn0004364, FBgn0014002, FBgn0015393, FBgn0019643, FBgn0022772, FBgn0025683, FBgn0026370, FBgn0027885, FBgn0028336, FBgn0028974, FBgn0028993, FBgn0035987, FBgn0036999, FBgn0037636, FBgn0037645, FBgn0038035, FBgn0038421, FBgn0050456, FBgn0051713, FBgn0082953, FBgn0086081, FBgn0259700, FBgn0259704, FBgn0259705, FBgn0260441,
FBgn0262511, FBgn0263039, FBgn0264751, FBgn0265193, FBgn0265434, FBgn0284250, FBgn0285962, Fbxl7, fd96Cb, Fem-1, FER, Fer1HCH, Fer2LCH, Fhos, Fic, Fim, Fit1, fj, Fkbp12, Fkbp39, Fkbp59, fkh, fl(2)d, flfl, fln,
Fmr1, fng, fog, fok, for, FoxK, foxo, fray, frj, frtz, fru, fry, Fs, fs(1)h, fs(1)N, fs(1)Yb, Fsn, ft, ftz-f1, FucTA, FucTB, Fur1, fus, fw, fwd,
fws, fy, fz, fz2, fz3, g, G9a, Gale, galla-1, Galphai, Galphao, Galt, GAPcenA, Gapdh2, Gart, GatA, GatB, Gbs-70E, Gclm, Gdap2, Gdi, GEFmeso, geko, Gen, Gfat2,
Gip, gish, Gk1, Gk2, GlcAT-I, GlcAT-P, GlcAT-S, GlcT, glec, Gli, Glut4EF, Glyp, Glys, Gmap, Gnf1, Gnpat, goe, Golgin104, Golgin245, Gorab, Gp150, Gp93, Gpdh1, Gpo1, Gprk2,
Gr59c, Gr5a, Gr63a, Gr64a, GramD1B, grau, grh, Grip, Grl40a, grn, grnd, gro, grsm, Gs1, GstD1, GstS1, gudu, Gug, gukh, gw, Gyc76C, H2.0, Hacl, haf, ham,
hang, HBS1, HDAC1, HDAC6, hdly, hdm, HEATR2, hebe, heca, heix, Hel89B, HemK1, Hen1, her, Hex-A, Hexo1, hfp, Hgsnat, hid, Hil, HIP-R, Hip1, Hipk, His2Av, His3.3B,
His4r, HisCl1, HisRS, Hmg-2, HmgD, Hmgs, HmgZ, Hnf4, hoe1, holn1, homer, how, Hph, hpo, Hr3, Hrb87F, hry, Hs6st, Hsc70-3, Hsc70-4, Hsepi, Hsp110, Hsp23, Hsp26, Hsp27,
Hsp68, Hsp70Ba, Hsp83, HSPBAP1, HSPC300, hth, hts, Hus1-like, hyd, Hydr1, Hydr2, hzg, ICA69, Ide, Idgf4, Ifrd1, IFT43, Ih, IM18, imd, Imp, ImpL2, in, inaE, inc,
Incenp, Indy, Ing5, InR, insb, insc, insv, IntS10, IntS6, IntS9, inv, Invadolysin, Inx2, Inx3, Ip259, IP3K1, IP3K2, Ip6k, Ir48c, Ir60b, Irp-1A, Itgbn, ITP, Itpr, jagn,
jar, Jarid2, jbug, Jheh1, JhI-21, jigr1, JIL-1, jing, jp, Jra, Jupiter, jvl, Kank, Kap3, Karybeta3, kay, Kdm2, Kdm3, Kdm4B, Kdm5, kdn, Keap1, kek5, ken, Khc-73,
kibra, Kif3C, kis, kkv, klar, klg, Klp31E, Klp64D, klu, kmr, kn, knk, knrl, ko, koi, KP78a, KP78b, Kpc1, Kr, Kr-h1, kri, KrT95D, kst, ktub, kug,
kuk, kuz, Kyat, l(1)G0289, l(1)G0320, l(2)34Fd, l(2)k09022, l(2)k09913, l(2)k14505, l(3)04053, l(3)72Dn, l(3)76BDm, l(3)L1231, l(3)neo38, L2HGDH, lab, Lac, lace, Lamtor3, Lamtor4, LanA, LanB1, LanB2, Lapsyn, larp,
Larp4B, Lasp, lawc, lbe, lbk, lbl, lbm, ldbr, Ldh, Letm1, LeuRS-m, lilli, Lim1, lin-52, Liprin-alpha, Lk6, Lmpt, lncRNA:CR13130, lncRNA:CR30055, lncRNA:CR31044, lncRNA:CR31840, lncRNA:CR32027, lncRNA:CR32111, lncRNA:CR33963, lncRNA:CR33987,
lncRNA:CR34044, lncRNA:CR34052, lncRNA:CR42651, lncRNA:CR42794, lncRNA:CR43126, lncRNA:CR43130, lncRNA:CR43280, lncRNA:CR43287, lncRNA:CR43314, lncRNA:CR43431, lncRNA:CR43459, lncRNA:CR43644, lncRNA:CR43650, lncRNA:CR43651, lncRNA:CR43654, lncRNA:CR43686, lncRNA:CR43704, lncRNA:CR43716, lncRNA:CR43837, lncRNA:CR43859, lncRNA:CR43900, lncRNA:CR43904, lncRNA:CR43907, lncRNA:CR43929, lncRNA:CR43995,
lncRNA:CR44034, lncRNA:CR44082, lncRNA:CR44084, lncRNA:CR44092, lncRNA:CR44103, lncRNA:CR44127, lncRNA:CR44145, lncRNA:CR44146, lncRNA:CR44148, lncRNA:CR44206, lncRNA:CR44263, lncRNA:CR44276, lncRNA:CR44316, lncRNA:CR44339, lncRNA:CR44366, lncRNA:CR44380, lncRNA:CR44392, lncRNA:CR44458, lncRNA:CR44467, lncRNA:CR44489, lncRNA:CR44499, lncRNA:CR44545, lncRNA:CR44662, lncRNA:CR44677, lncRNA:CR44697,
lncRNA:CR44713, lncRNA:CR44714, lncRNA:CR44715, lncRNA:CR44717, lncRNA:CR44719, lncRNA:CR44727, lncRNA:CR44733, lncRNA:CR44740, lncRNA:CR44743, lncRNA:CR44748, lncRNA:CR44758, lncRNA:CR44760, lncRNA:CR44762, lncRNA:CR44763, lncRNA:CR44764, lncRNA:CR44773, lncRNA:CR44784, lncRNA:CR44809, lncRNA:CR44810, lncRNA:CR44814, lncRNA:CR44831, lncRNA:CR44842, lncRNA:CR44868, lncRNA:CR44885, lncRNA:CR44888,
lncRNA:CR44895, lncRNA:CR44933, lncRNA:CR44938, lncRNA:CR44945, lncRNA:CR44966, lncRNA:CR44986, lncRNA:CR44999, lncRNA:CR45037, lncRNA:CR45119, lncRNA:CR45169, lncRNA:CR45183, lncRNA:CR45196, lncRNA:CR45248, lncRNA:CR45265, lncRNA:CR45267, lncRNA:CR45277, lncRNA:CR45345, lncRNA:CR45352, lncRNA:CR45354, lncRNA:CR45355, lncRNA:CR45363, lncRNA:CR45365, lncRNA:CR45377, lncRNA:CR45383, lncRNA:CR45433,
lncRNA:CR45474, lncRNA:CR45514, lncRNA:CR45530, lncRNA:CR45564, lncRNA:CR45593, lncRNA:CR45609, lncRNA:CR45618, lncRNA:CR45640, lncRNA:CR45643, lncRNA:CR45650, lncRNA:CR45662, lncRNA:CR45668, lncRNA:CR45670, lncRNA:CR45678, lncRNA:CR45717, lncRNA:CR45911, lncRNA:CR45916, lncRNA:CR45936, lncRNA:CR45937, lncRNA:CR45939, lncRNA:CR45956, lncRNA:CR45962, lncRNA:CR46006, lncRNA:CR46021, lncRNA:CR46036,
lncRNA:CR46056, lncRNA:CR46075, lncRNA:CR46085, lncRNA:CR46197, lncRNA:CR46204, lncRNA:CR46229, lncRNA:CR46257, lncRNA:CR46258, lncRNA:CR46322, lncRNA:CR46336, lncRNA:Hsromega, lncRNA:iab8, lncRNA:marge, lncRNA:roX1, lncRNA:yar, lobo, loco, lola, Lon, lov, LPCAT, Lpin, Lpt, lqf, Lrch,
Lrpprc2, Lrrk, Lrt, luna, lz, M1BP, M7BP, mab-21, Mad, Magi, magu, mahj, mam, Map205, Mapmodulin, mask, Mat89Ba, mats, Mau2, mbc, mbl, Mccc1, Mcm2, Mcm6, Mcr,
Mctp, MED1, MED10, MED14, MED19, MED25, MED27, MED4, MED6, Mef2, Megf8, mei-38, mei-P22, melt, Meltrin, Men-b, MEP-1, Mes2, MESR3, MESR4, metro, Mettl3, mew, mfas, mfr,
mfrn, MFS10, MFS14, MFS3, Mgat2, mgl, mh, Mhcl, mib1, Mical, mid, mIF3, milt, mio, mip40, miple2, mir-14, mir-279, mir-308, mir-375, mir-4942, mir-4949, mir-4962, mir-4968, mir-4981,
mir-4985, mir-8, mir-9374, mir-9378, mira, mkg-p, Mkp3, mld, Mlh1, mlt, Mmp2, mms4, Mnn1, Mnt, Mob2, Moca-cyp, Mocs2A, Mocs2B, Moe, Mondo, mor, Mov10, Mpc1, Mpcp2, Mppe,
Mps1, Mrgn1, mri, mrj, MRP, Mrp4, mRpL10, mRpL2, mRpL27, mRpL33, mRpL45, mRpL47, mRpL50, mRpL53, mRpL54, mRpS10, mRpS16, mRpS17, mRpS21, mRpS22, mRpS26, mRpS31, mRpS6, mrt, Mrtf,
msi, msn, Msp300, mspo, msps, Mst36Fa, Mt2, MTA1-like, Mtap, mtd, MTF-1, mtgo, mthl1, mthl14, mthl5, mthl7, Mtpalpha, mts, mtsh, mub, mus101, Mvd, Mvl, mwh, Mybbp1A,
Myc, Myd88, Myo10A, Myo28B1, Myo31DF, MYPT-75D, mys, N, Naa80, Nacalpha, NaCP60E, Nadk1a, nahoda, NANS, NaPi-III, Nasp, Naxe, Ncc69, nclb, Nct, ND-75, ND-ASHI, ND-MLRQ, Ndc80, nebu,
Nedd4, Nedd8, nej, Nelf-E, Nemp, nemy, neo, Neos, Nepl4, nerfin-1, nero, net, NetA, NetB, neur, Nf-YB, NFAT, Nha2, Nhe1, Nhe2, Nhe3, NimC4, NK7.1, NKAIN, nkd,
Nmda1, nmdyn-D7, nmo, Nmt, noc, Noc3, Nop10, Nop56, Nop60B, norpA, Nost, Not1, Notum, Npc2e, NPFR, Nrg, Nrt, nrv1, nrv2, NSD, Nsf2, nsl1, Nt5b, Nt5c, Ntan1,
ntc, Ntf-2r, Nthl1, NTPase, Nuak, nub, nuf, numb, Nup133, Nup153, Nup154, Nup205, Nup358, Nup37, Nup50, Nup93-1, Nup98-96, nw, oaf, Oatp74D, Obp99b, oc, Octalpha2R, Oda, odd,
Ogdh, Ogg1, ogre, olf186-M, olf413, omd, ome, opa, Optix, Or67b, Or88a, Orai, Orcokinin, org-1, orion, ORMDL, Osbp, Oscillin, osi, Osi3, osp, otk, otk2, OtopLb, otp,
out, ovo, oys, p, p24-1, p38a, p53, P5cr, Paics, Pak, pan, PAN2, PAN3, papi, par-1, park, Past1, Pat1, path, Pax, pbl, Pbp95, Pcyt1, PDCD-5, Pdcd4,
Pde11, Pde8, Pde9, pdgy, Pdk1, pdm2, pdm3, Pdp1, pds5, Pdss2, peb, PEK, pelo, Pepck1, Pepck2, pes, Pex11ab, Pex12, Pez, Pgant1, Pgant9, PGAP1, PGAP3, Pgk, PGRP-LB,
PGRP-LF, ph-d, ph-p, PH4alphaSG2, Phf7, phr6-4, Phs, phtf, phyl, Pi3K59F, Pi3K92E, PICK1, pico, Piezo, Pif1A, Pif1B, PIG-C, PIG-F, PIG-G, PIG-Wa, PIG-Wb, PIG-Z, pigs, Pih1D1, pio,
pip, pirk, Pits, pk, Pka-C1, pkaap, PKD, Plap, Pli, Plod, plu, plx, Pms2, Pngl, PNPase, pnr, pns, pnt, pnut, pod1, PolA2, POLDIP2, PolE1, PolI, Polr1D,
Polr2F, Polr2J, Pop1, Pop4, Pop5, Pp1-87B, Pp2B-14D, Ppa, Ppat-Dpck, ppk11, ppk16, ppk27, ppk29, ppl, PPP4R2r, pps, Ppt1, prage, prd1, pre-lola-G, pre-mod(mdg4)-AB, pre-mod(mdg4)-AD, pre-mod(mdg4)-AE, pre-mod(mdg4)-C, pre-mod(mdg4)-E,
pre-mod(mdg4)-U, pre-mod(mdg4)-V, pre-mod(mdg4)-W, pre-mod(mdg4)-X, pre-mod(mdg4)-Y, prel, PRL-1, prod, promL, pros, Prosap, Prp16, Prp18, Prp39, prtp, Prx2, Prx6c, ps, Psa, Psc, Psf2, PsGEF, Psi, psq, ptc,
PTP-ER, Ptp10D, Ptp4E, Ptp99A, Ptpmeg2, Ptr, Ptx1, puc, puf, pug, pum, Pur-alpha, Pura, put, Pvf3, Pvr, pwn, px, pxb, PXo, pyd, pygo, pyr, pzg, qsm,
qtc, r, Rab14, Rab18, Rab23, Rab27, Rab30, Rab4, Rab40, Rab8, RabGGTa, RabX6, Rac2, Rack1, Rad60, Rae1, RAF2, Rap2l, RapGAP1, ras, RasGAP1, raskol, Rassf, rau, raw,
Rbbp5, Rbfox1, Rcd2, Rcd6, rdgB, rdgBbeta, Rdh1, rdx, Reck, RecQ5, ReepB, REG, Regnase-1, repo, REPTOR, retn, RfC38, Rgk1, Rgl, Rh5, rhea, rho, Rho1, RhoBTB, RhoGAP18B,
RhoGAP19D, RhoGAP71E, RhoGAP92B, RhoGAPp190, RhoGEF2, RhoGEF3, RhoGEF64C, RhoL, RhoU, Rhp, rib, Ric, Rif1, Rilpl, Rim2, Ripalpha, Rlip, RluA-1, Rm62, Rme-8, RN-tre, RNASEK, Rnb, Rnf11, rnh1,
Rnp4F, ro, robo2, rod, roh, Rok, rols, row, Rox8, RPA1, Rpe, rpk, RpL10, RpL10Ab, RpL11, RpL12, RpL13, RpL13A, RpL14, RpL17, RpL18, RpL18A, RpL19, RpL22, RpL23,
RpL23A, RpL24, RpL24-like, RpL27, RpL28, RpL29, RpL3, RpL30, RpL31, RpL32, RpL34a, RpL34b, RpL35, RpL35A, RpL36, RpL36A, RpL37-1, RpL37A, RpL38, RpL39, RpL4, RpL41, RpL5, RpL7, RpL7-like,
RpL7A, RpL8, RpL9, RpLP0, RpLP1, RpLP2, Rpn13, Rpn8, Rpp20, rpr, RpS10b, RpS14a, RpS14b, RpS15, RpS15Aa, RpS16, RpS17, RpS18, RpS19a, RpS2, RpS21, RpS23, RpS25, RpS27, RpS27A,
RpS28b, RpS29, RpS3A, RpS4, RpS5a, RpS6, RpS7, RpS9, Rsod, rst, Rtc1, Rtel1, Rtnl1, Rubicon, rudhira, rut, rux, Rx, S, S6k, S6kII, Saf6, SAK, sala, salm,
Sam-S, SamDC, Samuel, sano, Sap-r, Sap130, sas, Saysd1, sba, sbb, Sbds, sc, Sc2, sca, SCaMC, SCAP, scf, scny, ScpX, Scr, scramb1, scrib, scrt, Scsalpha1, Scsalpha2,
scyl, sd, SdhC, sdk, sds22, sdt, sea, Sec10, Sec16, Sec23, Sec24AB, Sec61alpha, Sec61gamma, Sec71, Sema1a, Sema2b, Sema5c, senju, sens, sens-2, Septin4, seq, Ser, SerT, sesB,
Sesn, Sf3b3, Sf3b6, Sfmbt, Sfp24F, Sfp26Ad, Sfxn1-3, Sfxn2, Sgf29, sgg, sgl, sgll, Sgt, SH3PX1, shams, Shawn, shd, shep, shg, shi, shn, shot, Shrm, shv, sicily,
sick, side, side-V, Sik3, sima, simj, Sin3A, Sirt1, Sirup, Six4, siz, skd, SKIP, skl, sktl, sky, slbo, Sld5, Slh, sli, Slik, slim, sll, slou, slp1,
slp2, sm, smal, smash, SMC1, SmD3, smp-30, Smr, Smurf, sn, sna, sncRNA:204, sncRNA:649, SNF4Agamma, sno, Snoo, snoRNA:185, snoRNA:291, snoRNA:CG43051-a, snoRNA:Dek-a, snoRNA:hts-a, snoRNA:M, snoRNA:Me18S-A425, snoRNA:Me18S-C1096, snoRNA:Me18S-G1358a,
snoRNA:Me28S-A1322, snoRNA:Me28S-A2113, snoRNA:Me28S-A774a, snoRNA:Me28S-A774b, snoRNA:Me28S-A982a, snoRNA:Me28S-G2173, snoRNA:Me28S-G3081a, snoRNA:Me28S-G3253, snoRNA:Me28S-G3255a, snoRNA:Me28S-G980, snoRNA:Me28S-U2134a, snoRNA:Me28S-U2134b, snoRNA:Me28S-U3344a, snoRNA:Or-aca2, snoRNA:Or-aca4, snoRNA:Or-aca5, snoRNA:Or-CD11a, snoRNA:Or-CD11b, snoRNA:Or-CD11c, snoRNA:Psi18S-1086, snoRNA:Psi18S-1275, snoRNA:Psi18S-301, snoRNA:Psi18S-920, snoRNA:Psi28S-1175a, snoRNA:Psi28S-1180,
snoRNA:Psi28S-1232, snoRNA:Psi28S-2179, snoRNA:Psi28S-2444, snoRNA:Psi28S-2626, snoRNA:Psi28S-2648, snoRNA:Psi28S-2949, snoRNA:Psi28S-2996, snoRNA:Psi28S-3308, snoRNA:Psi28S-3327a, snoRNA:U49:66Da, snoRNA:U49:66Db, Snp, snRNA:U1:21D, snRNA:U1:95Ca, snRNA:U5:63BC, snRNP-U1-C, SNRPG, Snx27, so, Sobp, Socs16D, Sodh2, sog, Sos, sowah,
Sox102F, Sox14, SoxN, SP1173, sp3, Spase12, Spase22-23, Spc25, spdi, spdo, SpdS, Spec2, spen, spg, spi, spict, spin, spir, Spn, Spn27A, Spn28Dc, Spn42Da, Spn43Aa, Spn88Eb, SPoCk,
Spps, Spred, spri, sprt, Sps1, Spt, Spt20, Spt7, squ, sqz, sr, sra, Src42A, Src64B, SREBP, srl, srp, Srp54k, Ssl1, ssp3, sta, stan, Stat92E, step, stg,
Sting, Stip1, stl, stmA, Stoml2, stops, strat, Strn-Mlck, stumps, stv, stwl, stx, sty, Su(fu), Su(var)2-10, Su(z)2, sub, Sulf1, Sumo, superdeath, Surf6, Suv3, Svil, Svip, svp,
swa, Swip-1, sxc, Sxl, Syn, Synj, Syx17, Syx1A, Syx7, t-cup, T48, Tab2, tacc, TAF1B, TAF1C-like, Taf2, Taf4, Taf9, tai, Tailor, tal-1A, tal-2A, tal-3A, tal-AA, Tango14,
Tango9, tank, Tap42, tapas, Tapdelta, tara, Targ3, TBC1D16, Tbc1d22, Tcs3, Tcs5, Tctp, Tdrd3, tefu, Teh1, tei, Ten-a, Ten-m, Tep2, Tep4, Tet, TfAP-2, Tfb1, TfIIA-S, Tgi,
thoc5, Thor, ths, Tie, Tig, tim, timeout, tin, Tina-1, tio, Tip60, Tis11, tkv, Tl, Tlk, Tm1, Tmem131, Tmep, Tmhs, Tmx3, tna, Tnks, Tnpo, Tob, toc,
Toll-6, Toll-7, Toll-9, Tollo, Tom, Top1, tou, TP53INP, TpnC73F, Tpst, Tpt, Traf4, TRAM, trbd, trbl, trc, Tre1, Tret1-1, Trf2, Trf4-1, trh, trio, Trl, Trmt61, trn,
tRNA:Ala-TGC-1-1, tRNA:Arg-ACG-1-5, tRNA:Arg-TCG-2-4, tRNA:Asn-GTT-1-4, tRNA:Asn-GTT-1-6, tRNA:Cys-GCA-1-3, tRNA:Gln-CTG-2-5, tRNA:Gly-TCC-1-2, tRNA:His-GTG-1-2, tRNA:His-GTG-1-3, tRNA:Ile-AAT-1-1, tRNA:Ile-AAT-1-9, tRNA:iMet-CAT-1-4, tRNA:iMet-CAT-1-5, tRNA:Leu-CAA-2-2, tRNA:Leu-CAA-2-3, tRNA:Leu-TAG-1-1, tRNA:Leu-TAG-1-2, tRNA:Lys-CTT-1-1, tRNA:Lys-CTT-1-12, tRNA:Lys-CTT-1-3, tRNA:Lys-CTT-1-4, tRNA:Lys-TTT-1-1, tRNA:Phe-GAA-1-5, tRNA:Ser-CGA-1-4,
tRNA:Trp-CCA-2-2, tRNA:Val-AAC-2-1, tRNA:Val-AAC-2-2, Trp1, Trpgamma, Trpm, TrpRS, trus, Trx2, Tsc1, Tsen34, tsh, tsl, Tsp, Tsp26A, Tsp42Ea, Tsp42Ed, Tsp42Ee, Tsp47F, Tsp66E, Ttd14, ttk, TTLL5, ttv, tup,
Tusp, tutl, tweek, twin, tws, twz, tyf, tyn, TyrR, tzn, U2af38, Uba2, Ubc2, Ubc6, UbcE2H, Ube3a, Ubi-p5E, Ubi-p63E, ubl, Ubqn, Ubx, Uch, Uch-L5, Uck, Ufd1,
Ufl1, Ugalt, UGP, Ugt316A1, Ugt317A1, Ugt36D1, Uhg1, Uhg4, uif, Unc-115a, unc-119, unc-5, Unc-76, unc79, UQCR-6.4, UQCR-C2, ush, usp, Usp10, Usp15-31, Usp30, Usp32, Usp47, Usp7, Utx,
Uxs, uzip, Vamp7, vari, Vdup1, velo, vg, Vha100-2, Vha16-1, Vha68-2, VhaM9.7-b, VhaM9.7-c, vib, vig2, vn, vnd, Vps13B, Vps16A, Vps24, Vps33B, Vps53, vri, Vsx1, Vsx2, vvl,
wac, wake, wapl, WASp, waw, wb, wbl, wcd, wde, wdn, wdp, Wdr81, wech, wfs1, wg, whd, wkd, wls, wnd, Wnt5, woc, wrd, Wsck, wun, wun2,
XNP, Xpc, XRCC1, Xrp1, yellow-e3, yem, Ykt6, Ype, yps, Ythdc1, yuri, Zaf1, Zasp52, Zfrp8, Zif, Zip102B, Zip99C, Ziz, zld, ZnT41F, ZnT63C, Zw
